Organism: Homo sapiens
Source: DSigDB
Evidence: approved drug, PubChem bioassay activity

Targets (3):
- SLC6A2 (solute carrier family 6 member 2)
- SLC6A4 (solute carrier family 6 member 4)
- SLC6A3 (solute carrier family 6 member 3)

Compound: Isophen
